Organism: Caenorhabditis elegans
Source: Gene Ontology annotations
Aspect: molecular function
Evidence codes: IBA biological aspect of ancestor; IEA electronic annotation; IMP mutant phenotype; ISS sequence or structural similarity

Genes annotated directly (4):
- sams-3 (putative S-adenosylmethionine synthase 3): enables, IEA; ISS; IBA
- sams-5 (putative S-adenosylmethionine synthase 5): enables, IEA; ISS; IBA
- sams-4 (putative S-adenosylmethionine synthase 4): enables, IEA; ISS; IBA
- sams-1 (putative S-adenosylmethionine synthase 1): enables, IMP PMID:38361361; IEA; ISS; IBA

GO term: methionine adenosyltransferase activity
Catalysis of the reaction: ATP + L-methionine + H2O = phosphate + diphosphate + S-adenosyl-L-methionine.
Identifier: GO:0004478
Parent terms: is a transferase activity, transferring alkyl or aryl (other than methyl) groups
